Disease: Abdominal Obesity
Species: Homo sapiens
Database: Rat Genome Database disease ontology annotations
Description: A condition of having excess fat in the abdomen. Abdominal obesity is typically defined as waist circumferences of 40 inches or more in men and 35 inches or more in women. Abdominal obesity raises the risk of developing disorders, such as diabetes, hypertension and METABOLIC SYNDROME X.
Identifier: DOID:9007772
Synonyms: Central Obesity; Visceral Obesity
Parent terms: is a obesity
Child terms with annotated genes: abdominal obesity-metabolic syndrome (22)
Evidence codes: EXP inferred from experiment; IAGP association of genotype and phenotype; IEP expression pattern

Genes annotated directly (4):
- CD163 (CD163 molecule): exacerbates, IEP PMID:31027316
- CYP2R1 (cytochrome P450 family 2 subfamily R member 1): IAGP PMID:34906413
- HSD11B1 (hydroxysteroid 11-beta dehydrogenase 1): EXP from CTD PMID:15199296
- ADNP (activity dependent neuroprotector homeobox): IAGP from ClinVar PMID:25741868

Further genes annotated to more specific terms (22):
ACSM3, ATP2A2, BAX, BCL2, CELA2A, CTF1, DYRK1B, FADD, FAS, GUCY2C, LEP, LPL, MTTP, NEIL1, PPARA, PPARG, PPARGC1A, PRKCI, SIRT3, SLC2A9, TLR2, TP53INP1
